Organism: Mus musculus
Source: Gene Ontology annotations
Aspect: biological process
Evidence codes: IEA electronic annotation; IMP mutant phenotype; ISO sequence orthology

Genes annotated directly (4):
- Hand1 (heart and neural crest derivatives expressed 1): involved in, IEA; ISO
- Hand2 (heart and neural crest derivatives expressed 2): involved in, IMP PMID:11076755
- Notch1 (notch 1): acts upstream of or within, IMP (results in formation of bulbus cordis) PMID:19620969
- Smarcd3 (SWI/SNF related BAF chromatin remodeling complex subunit D3): acts upstream of or within, IMP (results in formation of heart) PMID:17519332

GO term: cardiac right ventricle formation
The developmental process pertaining to the initial formation of a right cardiac ventricle from unspecified parts.
Identifier: GO:0003219
Parent terms: is a cardiac ventricle formation; part of cardiac right ventricle morphogenesis
